Organism: Homo sapiens
Source: Enrichr library GO Molecular Function 2026
Set type: genes annotated to a Gene Ontology molecular function
Resource: http://www.geneontology.org/

Genes (16):
MBD4, NTHL1, TDG, CD38, BST1, DCTD, SARM1, NEIL1, NEIL3, RPS3, OARD1, NEIL2, SMUG1, MUTYH, MPG, DNPH1

Set: Hydrolase Activity, Hydrolyzing N-glycosyl Compounds (GO:0016799)
